Organism: Homo sapiens
Source: ChEA3 tissue library, prostate
Content: genes co-expressed with the factor in samples of this tissue

Co-expressed genes (300):
PPP4R2, PIGN, BAG4, LRRC37A16P, ATP5F1A, SNX16, TRIQK, ZNF627, COX11, RRM2B, RNF14, CUL5, ZNF420, IMPA1, COMMD10, PPP1CC, BIRC2, ARL6IP1, TMTC3, SLC35A5, ZNF443, RP11-643G16.4, RLIG1, ATP6V1A, VPS8,
HMGN4, MRPL19, KIAA1143, MED6, ATXN7L3B, DLGAP5, LAMP2, PSMB3, DCTN4, KBTBD3, CAND1, ZNF484, ETNK1, MACIR, ZNF799, SEC23A, GZF1, GABPA, TMEM263, ZNF322, METTL23, FBXO9, ANKRD18EP, APTX, CUL4B,
TMEM161B, MIER3, C21orf91, GMCL1, KLHL9, ERLIN2, RAP2A, RTN3, NDUFB6, FZD3, RMP64, FAM199X, ACTR8, RPL39, TAF9B, FKBP14, ZNF304, C5orf24, RBBP9, MFAP3, DCUN1D1, FASTKD3, AP5M1, ZNF24, PCMTD2,
NARS2, RBM48, ARL6, WDR11, HMGB1, FANCF, HDHD2, SLC25A30, DNAJC8, AK3, SLC25A32, TRIM23, ANKRD46, LMBRD2, ZNF658B, KLHL8, C10orf88, ALDH9A1, SAYSD1, CREBL2, NDUFAF5, POT1, RRN3, CCSAP, FUNDC2,
AMZ2P1, KBTBD7, RCBTB1, ZNF14, TBCEL, ZFAND1, DPY19L4, SMIM10L1, LCA5L, LINS1, CHM, VAMP7, ZNF582, ZNF569, GET1, NAP1L2, ABHD10, ZNF654, PRAC2, NDUFV2, PHF6, SPIN3, ASB8, KLHL28, TTC5,
POLR2M, VBP1, HSDL1, KLHDC10, RHOT1, SUCO, CNBP, RP11-677M14.5, SIRT1, TP53RK, SPIN4, AC097374.2, RPL36A, PEX12, KCNE2, PYURF, APPBP2, CSE1L, AKTIP, UQCC6, CCT8, CNOT8, CDON, SP3, RAB39B,
FBXO3, NDFIP1, CBX1, CLIC4, ZBTB6, PRRC1, FOCAD, DYNLRB2, THUMPD3, SMARCE1, BPNT2, AC007325.4, CGRRF1, FAM217B, STXBP4, RDM1, ZNF558, ZNF772, LRRC75A, SMAD5, LANCL1, ZNF823, STX6, AASDHPPT, ZNF664,
C15orf61, SAMTOR, TSEN34, RPL7, FBXW11, CRNKL1, RPL23, C18orf32, ATP11C, EAF1, CYP2R1, ZNF92, NTPCR, ETFRF1, ZNF252P, ATL3, COPB1, ZCRB1, TSNAX, SNAPC3, ZNF254, ZNF830, CENPL, APH1B, ZBTB26,
FAM76B, ZNF607, TBPL1, SEPSECS, SP4, ALG10, NBEAP3, PSMD10, RPUSD4, ZC2HC1A, TMEM128, MXI1, ACAT1, UBFD1, ZNF180, HSDL2, CTD-3105H18.16, SCOC, ZNF792, GJA3, VCF2, ARSK, LCORL, TMEM9B, TIMCC,
ST13, SLC25A17, RANBP6, UTP23, BBS10, MTHFS, WDR5B, DDX52, CBX8, VN1R108P, RBM18, MTFR1, SLC30A9, TFAM, CUL2, ZNF271P, HMGB1P10, GMFB, PEX2, SUCLA2, SLC25A14, CDRT15P10, FAM162A, TIGD7, PDK3,
GPRASP3, BORCS7, STAG3L4, STAU2, NDUFA1, FAM149B1, ARMCX3, EIF1AX, NUDT12, ZNF816, PHYH, MRPL35, ADPRHL1, COX16, RP11-131M6.1, GTF2H3, TP53TG3, SNX4, ASH2L, ATP5F1E, RBM12, ZDHHC17, NFYA, TMEM191A, UNC119B,
SOD1, IFT70A, TMEM186, PRAC1, RPL13A, SLC30A5, H2AZ2, NT5DC1, ZBTB41, SELENOI, MOAP1, ACTR6, TMEM123, UHMK1, SGPP1, QTRT2, UBE2E1, SINHCAF, CERS6, ZBTB33, DHX40, ZNF45, PRKAR2B, ZNF30, CASD1

Transcription factor: ZNF709 (zinc finger protein 709)
